# Glucosidases (GLUS)

Organism: Drosophila melanogaster
Source: FlyBase gene groups

Alpha-glucosidases (A-GLUS) (12):
CG9485, GCS2alpha, Mal-A1, Mal-A2, Mal-A3, Mal-A4, Mal-A5, Mal-A6, Mal-A7, Mal-A8, Mal-B1, Mal-B2

Beta-glucosidases (B-GLUS) (2):
- CG9701 (uncharacterized protein)
- CG33090 (uncharacterized protein)

Unclassified glucosidases (GLUS-U) (2):
CG16965, GCS1

Identifier: FBgg0001351
Parent terms: subgroup of O-glycosyl hydrolases (OGH)
Child terms with annotated genes: Alpha-glucosidases (A-GLUS) (12); Beta-glucosidases (B-GLUS) (2); Unclassified glucosidases (GLUS-U) (2)
